Organism: Homo sapiens
Source: Harmonizome dataset Pathway Commons Protein-Protein Interactions
Set type: interacting protein
Association: protein-protein associations from low-throughput or high-throughput protein-protein interaction data
Measurement: association by data aggregation

Genes (3):
- AMFR (autocrine motility factor receptor)
- VCP (valosin containing protein)
- UBC (ubiquitin C)

Gene list: DGAT2
diacylglycerol O-acyltransferase 2. This gene encodes one of two enzymes which catalyzes the final reaction in the synthesis of triglycerides in which diacylglycerol is covalently bound to long chain fatty acyl-CoAs. The encoded protein catalyzes this reaction at low concentrations of magnesium chloride while the other enzyme has high activity at high concentrations of magnesium chloride. Multiple transcript variants encoding different isoforms have been found for this gene. [provided by RefSeq, Dec 2011] (NCBI Entrez Gene Database, 84649)
Link: http://www.ncbi.nlm.nih.gov/gene/84649
